life span variant
Caenorhabditis elegans, WormEnrichr library Phenotype AutoRIF Predicted zscore

Set type: genes predicted for the term from their co-expression with genes already linked to it

Genes (200):
abi-1, aka-1, ari-1.4, athp-2, atx-3, brf-1, C04B4.2, C05C10.5, C08F8.3, C16C8.12, C17E7.4, C27D8.4, C42C1.8, C48B4.7, C49F5.6, C50B6.3, C50E3.12, C50E3.13, C50E3.5, cbd-1, cdc-25.1, cec-10, cpb-3, cpg-1, cpna-3,
crml-1, cyb-2.1, cyb-2.2, dcap-2, deps-1, dnj-5, dut-1, egg-3, ekl-5, ent-5, era-1, eri-1, F02E8.4, F14D7.2, F14H3.4, F14H3.5, F14H3.6, F18A1.7, F23D12.2, F26G1.1, F26G5.1, F31B9.3, F31F6.2, F32D1.7, F33G12.3,
F40G12.11, F41G3.6, F45F2.10, F46B6.5, F48A11.4, F52B5.2, F55A12.5, F55G1.7, F55H2.7, F56C9.10, fbxa-170, fem-2, fem-3, gex-5, gla-3, gld-3, gldi-3, gon-14, gon-4, gpd-1, gpd-4, gras-1, gyg-2, hmp-2, hop-1,
hrde-1, hsr-9, hxk-1, ifet-1, ima-1, ima-2, inx-22, K01G12.3, K09E3.7, kin-18, kin-4, lat-1, lem-3, lex-1, maco-1, marc-3, mbtr-1, meg-1, meg-2, meg-3, meg-4, mel-26, memi-1, memi-2, memi-3,
mes-1, mes-4, mex-1, mex-5, mex-6, mig-5, mina-1, mip-1, mip-2, mre-11, mrp-4, nasp-2, neg-1, nos-1, num-1, oma-2, ooc-3, oops-1, orc-1, osta-3, par-3, patr-1, pgap-1, pgm-3, picc-1,
pie-1, pigv-1, plin-1, pos-1, pph-4.2, prom-1, ptc-1, ptr-2, puf-5, puf-6, puf-7, R04D3.3, R05H10.3, R09A8.2, rcor-1, rev-3, rict-1, rmh-1, rskd-1, samp-1, sel-5, sin-3, sinh-1, slfl-5, snpc-1.2,
spn-4, spr-2, sqv-5, sumv-1, sun-1, sup-17, supr-1, sur-2, szy-4, T05F1.2, T09B9.1, T11G6.5, T12G3.6, T22D1.5, T24D1.2, T26A5.6, tbc-2, tbp-1, tbx-36, tcab-1, tdpt-1, trcs-1, trcs-2, ubr-5, ubxn-6,
ucp-4, ufd-3, unc-71, usip-1, usp-46, usp28, W02D7.5, W03C9.2, W05F2.3, W06B4.1, wago-1, wdr-4, wdr-5.3, wee-1.3, xnd-1, Y106G6H.6, Y24F12A.1, ZC53.1, zif-1, ZK524.4, ZK616.5, ZK688.5, ztf-1, ztf-8, zyg-11
